# protein-containing complex localization to centriolar satellite

Organism: Homo sapiens
Source: Gene Ontology annotations
Aspect: biological process
Evidence codes: IDA direct assay

A protein-containing complex localization by which the complex is transported to, or maintained in, the centriolar satellite.

Genes annotated directly (2):
- DZIP1 (DAZ interacting zinc finger protein 1): involved in, IDA PMID:27979967
- PCM1 (pericentriolar material 1): involved in, IDA PMID:34782749

Identifier: GO:0140706
Parent terms: is a protein-containing complex localization
